# Childhood Lymphoblastic Lymphoma

Organism: Homo sapiens
Source: DisGeNET, all sources
Class: Neoplastic Process

Score below 0.1, mostly text-mined (85):
FGFR1, KMT2A, NOTCH1, BCL2, MYC, TRBV20OR9-2, RTEL1, ASPG, ALB, CD19, CDKN2A, EWSR1, MTHFR, FADD, SMUG1, CD274, FBXW7, MIR17, FAS, CCND1, BCL6, BCR, RUNX1, TNFRSF8, CD47,
CD79A, CDK2, CDKN2B, CCR7, GADD45A, MECOM, FLI1, TLX1, AGFG1, HTC2, IDUA, IL2, IL4, JAK2, KRT7, LAMP1, LMO1, LMO2, MCM2, CD99, MSH2, NFATC2, DDR2, PDGFRA, PDGFRB,
POMC, PTEN, RAG1, RPS27, PMEL, STIL, SLC19A1, TAL1, TCF7, TNF, TP53, TTK, VAV1, TCL1A, SLC7A5, PICALM, BECN1, NFE2L3, TCL1B, CIC, ZNF521, LEF1, SCLY, BCOR, MEG3,
FIP1L1, CDT1, ARHGAP24, AIFM2, MPEG1, MIR223, CCDC88C, MIR338, MIR615, MIR374B

UMLS: C0279525
